Organism: Rattus norvegicus
Source: Alliance of Genome Resources disease annotations
Evidence codes: IEA electronic annotation

Associated genes (1):
- Tgfbi (transforming growth factor, beta induced): implicated via orthology, IEA based on TGFBI (Hsa)

Disease: epithelial basement membrane dystrophy
An epithelial and subepithelial dystrophy that is characterized by sheet-like areas of basement membrane originating from the basal epithelial cells of the corneal epithelium and extending superficially into the epithelium.
Identifier: DOID:0060447
Synonyms: anterior basement membrane corneal dystrophy; Cogan corneal dystrophy; corneal dystrophy, Cogan type; Corneal Dystrophy, Map-Dot-Fingerprint Type; EBMD; map-dot-fingerprint dystrophy of cornea
Parent terms: is a autosomal dominant disease; is a Cogan syndrome; is a epithelial and subepithelial dystrophy
